Gene set: Delirium dementia and amnestic and other cognitive disorders
Species: Homo sapiens
Database: Enrichr library PheWeb 2019
Set type: genes mapped to variants associated with a trait
Resource: http://pheweb.sph.umich.edu/

Genes (26):
- STK25 (serine/threonine kinase 25)
- MECOM (MDS1 and EVI1 complex locus)
- CNTNAP1 (contactin associated protein 1)
- TLE4 (TLE family member 4, transcriptional corepressor)
- APOC1 (apolipoprotein C1)
- CNTN4 (contactin 4)
- GRM8 (glutamate metabotropic receptor 8)
- TMEFF2 (transmembrane protein with EGF like and two follistatin like domains 2)
- PYCR3 (pyrroline-5-carboxylate reductase 3)
- ACTL7B (actin like 7B)
- LINC01549 (long independently transcribed non-coding RNA 1549)
- VRK1 (VRK serine/threonine kinase 1)
- UGT3A1 (UDP glycosyltransferase family 3 member A1)
- MOXD1 (monooxygenase DBH like 1)
- LTBP1 (latent transforming growth factor beta binding protein 1)
- KCNIP4 (potassium voltage-gated channel interacting protein 4)
- FARP2 (FERM, ARH/RhoGEF and pleckstrin domain protein 2)
- IL7R (interleukin 7 receptor)
- TLL1 (tolloid like 1)
- PLA2G4A (phospholipase A2 group IVA)
- GAB1 (GRB2 associated binding protein 1)
- ARPP21 (cAMP regulated phosphoprotein 21)
- CAPSL (calcyphosine like)
- DDHD1 (DDHD domain containing 1)
- DNAH11 (dynein axonemal heavy chain 11)
- DNER (delta/notch like EGF repeat containing)
